Organism: Candida albicans SC5314
Source: Candida Genome Database phenotype annotations

Genes whose perturbation gives this phenotype (2):
- ECM7 (Ecm7p): null, homozygous diploid, classical genetics PMID:23769872
- SPF1 (ion-transporting P-type ATPase): null, homozygous diploid, classical genetics PMID:22745267

Phenotype: resistance to chemicals: decreased (ethylene glycol bis(2-aminoethyl)tetraacetate)
Parent terms: is a resistance to chemicals: decreased
